Organism: Saccharomyces cerevisiae S288C
Source: Alliance of Genome Resources disease annotations
Evidence codes: IEA electronic annotation

Associated genes (23):
- ASN1 (asparagine synthase (glutamine-hydrolyzing) 1): marker via orthology, IEA based on Asns (Rno)
- ASN2 (asparagine synthase (glutamine-hydrolyzing) 2): marker via orthology, IEA based on Asns (Rno)
- CIT1 (citrate (Si)-synthase CIT1): implicated via orthology, IEA based on Cs1 (Dme)
- CIT2 (citrate (Si)-synthase CIT2): implicated via orthology, IEA based on Cs1 (Dme)
- FAA1 (long-chain fatty acid-CoA ligase FAA1): marker via orthology, IEA based on Acsl3 (Rno)
- FAA3 (long-chain fatty acid-CoA ligase FAA3): marker via orthology, IEA based on Acsl3 (Rno)
- FAA4 (long-chain fatty acid-CoA ligase FAA4): marker via orthology, IEA based on Acsl3 (Rno)
- GPX1 (glutathione peroxidase GPX1): marker via orthology, IEA based on Gpx4 (Rno)
- GPX2 (glutathione peroxidase GPX2): marker via orthology, IEA based on Gpx4 (Rno)
- HDA1 (histone deacetylase HDA1): implicated via orthology, IEA based on HDAC4 (Hsa)
- HYR1 (peroxiredoxin HYR1): marker via orthology, IEA based on Gpx4 (Rno)
- JNM1 (Jnm1p): implicated via orthology, IEA based on DCTN2-p50 (Dme)
- NMA1 (nicotinamide-nucleotide adenylyltransferase NMA1): implicated via orthology, IEA based on Nmnat1 (Mmu)
- NMA2 (nicotinamide-nucleotide adenylyltransferase NMA2): implicated via orthology, IEA based on Nmnat1 (Mmu)
- PDA1 (pyruvate dehydrogenase (acetyl-transferring) subunit E1 alpha): implicated via orthology, IEA based on Pdha1 (Dme)
- PLC1 (phosphatidylinositol phospholipase C): implicated via orthology, IEA based on norpA (Dme)
- POR1 (porin POR1): implicated via orthology, IEA based on porin (Dme)
- POR2 (putative porin POR2): implicated via orthology, IEA based on porin (Dme)
- PTP1 (tyrosine protein phosphatase PTP1): marker via orthology, IEA based on Ptprc (Rno)
- PTP3 (tyrosine protein phosphatase PTP3): marker via orthology, IEA based on Ptprc (Rno)
- SCO1 (Cu-binding protein SCO1): implicated via orthology, IEA based on Scox (Dme)
- SCO2 (putative thioredoxin peroxidase SCO2): implicated via orthology, IEA based on Scox (Dme)
- YPT6 (Rab family GTPase YPT6): implicated via orthology, IEA based on Rab6 (Dme)

Further genes annotated to more specific terms (86):
- ACO1 (aconitate hydratase ACO1)
- AGP1 (amino acid transporter AGP1)
- AGP2 (Agp2p)
- AGP3 (amino acid permease AGP3)
- ALP1 (arginine permease ALP1)
- ARH1 (NADPH-adrenodoxin reductase)
- ATP6 (F1F0 ATP synthase subunit a)
- AYR1 (acylglycerone-phosphate reductase)
- BAP2 (branched-chain amino acid permease BAP2)
- BAP3 (amino acid transporter BAP3)
- BOR1 (Bor1p)
- BRR2 (ATP-dependent RNA helicase BRR2)
- CAN1 (arginine permease CAN1)
- CCA1 (tRNA adenylyltransferase)
- CCH1 (calcium channel protein CCH1)
- CIN2 (GTPase-activating protein CIN2)
- CTA1 (catalase A)
- CTT1 (catalase T)
- CWC27 (putative peptidylprolyl isomerase CWC27)
- DIP5 (dicarboxylic amino acid permease)
- ELO3 (fatty acid elongase ELO3)
- EMI2 (putative glucokinase)
- ENV9 (Env9p)
- ERG11 (sterol 14-demethylase)
- GAP1 (amino acid permease GAP1)
- GLK1 (glucokinase)
- GLR1 (glutathione-disulfide reductase GLR1)
- GNP1 (glutamine permease GNP1)
- GPI16 (GPI-anchor transamidase subunit GPI16)
- GTT2 (glutathione transferase GTT2)
- HST1 (histone deacetylase HST1)
- HTS1 (histidine--tRNA ligase)
- HXK1 (hexokinase 1)
- HXK2 (hexokinase 2)
- IDH1 (isocitrate dehydrogenase (NAD(+)) IDH1)
- IDH2 (isocitrate dehydrogenase (NAD(+)) IDH2)
- IMD2 (IMP dehydrogenase IMD2)
- IMD3 (IMP dehydrogenase IMD3)
- IMD4 (IMP dehydrogenase IMD4)
- IME2 (protein kinase IME2)
- IZH1 (PAQR-type receptor)
- IZH2 (PAQR-type receptor)
- IZH3 (Izh3p)
- KIN3 (serine/threonine protein kinase KIN3)
- MAM3 (Mam3p)
- MET12 (methylenetetrahydrofolate reductase (NAD(P)H) MET12)
- MET13 (methylenetetrahydrofolate reductase (NAD(P)H) MET13)
- MMP1 (S-methylmethionine permease MMP1)
- MRS6 (GTPase-activating protein MRS6)
- NGK1 (hexokinase)
- NHP10 (Nhp10p)
- NMA111 (Nma111p)
- NTE1 (lysophospholipase)
- PCT1 (choline-phosphate cytidylyltransferase)
- PDR16 (phosphatidylinositol transporter)
- PDR17 (phosphatidylinositol transporter)
- PRP16 (DEAH-box RNA helicase PRP16)
- PRP3 (U4/U6-U5 snRNP complex subunit PRP3)
- PRP31 (U4/U6-U5 snRNP complex subunit PRP31)
- PRP4 (U4/U6-U5 snRNP complex subunit PRP4)
- PRP6 (U4/U6-U5 snRNP complex subunit PRP6)
- PRP8 (U4/U6-U5 snRNP complex subunit PRP8)
- PRS2 (ribose phosphate diphosphokinase subunit PRS2)
- PRS3 (ribose phosphate diphosphokinase subunit PRS3)
- PRS4 (ribose phosphate diphosphokinase subunit PRS4)
- PUT4 (proline permease PUT4)
- RAD26 (DNA-dependent ATPase RAD26)
- RAD3 (TFIIH/NER complex ATP-dependent 5'-3' DNA helicase subunit RAD3)
- RER2 (ditrans,polycis-polyprenyl diphosphate synthase)
- RRP4 (exosome non-catalytic core subunit RRP4)
- SAM3 (bifunctional polyamine/amino acid permease SAM3)
- SFK1 (Sfk1p)
- SIR2 (NAD-dependent histone deacetylase SIR2)
- SOD1 (superoxide dismutase SOD1)
- SOD2 (superoxide dismutase SOD2)
- SRT1 (ditrans,polycis-polyprenyl diphosphate synthase)
- SSA1 (Hsp70 family ATPase SSA1)
- SSA2 (Hsp70 family chaperone SSA2)
- SSA3 (Hsp70 family ATPase SSA3)
- SSA4 (Hsp70 family chaperone SSA4)
- SSO1 (syntaxin)
- TEC1 (Tec1p)
- TEP1 (putative phosphatidylinositol-3,4,5-trisphosphate 3-phosphatase)
- YHC3 (amino acid transporter YHC3)
- YHP1 (Yhp1p)
- YOP1 (Yop1p)

Disease: retinal degeneration
A retinal disease that is characterized by deterioration of the retina caused by the progressive and eventual death of the cells of the retina.
Identifier: DOID:8466
Synonyms: degeneration of retina; retina degeneration; retinal degenerations
Parent terms: is a retinal disease; is a eye degenerative disease
Child terms with annotated genes: Bietti crystalline corneoretinal dystrophy (1); infantile cerebellar-retinal degeneration (1); Sveinsson chorioretinal atrophy (1); retinitis pigmentosa (59); macular degeneration (21); fundus dystrophy (68); Choroideremia (1)
